microRNA: hsa-miR-376b-3p
Species: Homo sapiens
Database: ENCORI (starBase), predicted sites supported by Argonaute CLIP-seq

Targets (877):
AAK1, ABCA1, ABHD2, ABI3BP, ABL2, ABLIM1, AC005520.1, AC008770.2, AC008770.4, AC019117.1, AC022415.2, ACIN1, ACOX1, ACSL3, ACVR2B, ADAM9, ADARB1, ADGRG6, ADIPOR1, ADIPOR2, ADNP, ADNP2, AFF4, AGFG1, AGO2,
AGPAT3, AGPAT5, AGTPBP1, AHR, AKT3, AL121594.1, AL135905.2, AMMECR1, AMPD3, ANGEL2, ANK2, ANKRD12, ANKRD13C, ANKRD28, ANKRD46, ANTXR2, ANXA2, AP1AR, APLP2, AQR, AR, AREL1, ARF1, ARHGAP26, ARHGAP5,
ARHGEF12, ARHGEF9, ARL15, ARL2BP, ARL6IP1, ARMC10, ARNT2, ARPP19, ASAP1, ASPH, ATG13, ATMIN, ATP13A3, ATP1B2, ATP2B1, ATP2B2, ATP6AP2, ATP6V1G1, ATRNL1, B4GALT1, BAZ1B, BBS7, BCAP29, BCAR1, BCL11A,
BCL2, BCL2L11, BEND4, BHLHE40, BIRC5, BLM, BLOC1S5-TXNDC5, BMPR2, BPTF, BRPF3, BRWD1, BTAF1, BTBD7, BTF3L4, C1orf115, C1orf216, C4orf46, CA12, CACNA2D1, CALCRL, CALM1, CALU, CAPZA1, CARD11, CARNMT1,
CASP3, CASP7, CAV1, CAVIN1, CBFB, CBL, CBX1, CCDC85A, CCDC93, CCND2, CCNG1, CCNJ, CCNL2, CCNT2, CD109, CD164, CD2AP, CD36, CD47, CD59, CD69, CD93, CDC123, CDH1, CDK5R1,
CDR2, CEBPB, CELF4, CEMIP2, CENPK, CENPQ, CEP170, CERS2, CERS6, CFAP97, CFLAR, CGGBP1, CHMP2B, CHMP5, CHP1, CIPC, CLASP2, CLCN3, CNBP, CNNM1, CNOT6, COL12A1, COP1, COPA, COPB2,
COPS8, COQ10B, COX6C, CPD, CPSF2, CPSF6, CREB1, CRIP2, CRNKL1, CRY2, CSDE1, CSF3, CTNNA1, CTSA, CUL1, CUL4A, CUTC, CXCL5, CYB5D1, CYTH3, DCAF7, DCHS1, DCP1A, DCTN4, DCTN5,
DDI2, DDIAS, DDX10, DDX6, DEPDC1, DEPDC1B, DGLUCY, DHX33, DKK1, DLX5, DMTF1, DNAJA1, DNAJB9, DNAJC7, DNASE2, DOCK10, DR1, DSC3, DSE, DST, DUS4L-BCAP29, DYRK2, E2F2, E2F3, EBP,
EDARADD, EDEM3, EFR3A, EIF1B, EIF2B1, EIF4A2, EIF4G2, ELF1, ELL2, ELOVL5, ELP5, EMG1, EMP1, ENAH, ENPP2, EP400, ERBB3, EREG, ERG28, ERGIC1, ERV3-1, ESM1, ESR1, ETV1, EXOC8,
EXOSC10, EZH2, EZR, FAABTP, FADD, FADS1, FAM120C, FAM219B, FAM234B, FAM3C, FAM8A1, FAM91A1, FAR1, FBLN5, FBXO11, FBXO33, FBXO34, FBXW7, FCF1, FEM1B, FGD6, FGF12, FGF2, FGF5, FGFR1,
FGFR1OP2, FHDC1, FMN2, FNDC3B, FNTA, FOXA1, FOXG1, FOXJ3, FOXK1, FRA10AC1, FRAS1, FSTL1, GAB1, GABRA4, GADD45B, GALNT1, GALNT7, GAPVD1, GCOM1, GDAP1, GDI2, GFM2, GINS1, GLS, GNAS,
GNG12, GOLGA8B, GPATCH2L, GPR180, GPX3, GRAMD2A, GRHL2, GRM3, GRPEL1, GSE1, GSK3B, GSKIP, GSN, GZF1, HACD2, HACD3, HARS2, HAUS6, HBS1L, HDGF, HELZ, HIVEP2, HLA-C, HMGA2, HMGCS1,
HNRNPA0, HNRNPR, HOXA11, HOXA9, HP1BP3, HPRT1, HYCC2, IARS2, ICE1, IGDCC4, IGF1R, IGSF3, IKBIP, IKZF2, INA, ING3, INTS2, IP6K1, IPMK, IQGAP1, IREB2, IRF3, ISCU, ITGA2, ITGAV,
ITPR1, ITPRID2, JADE1, JAG1, JAGN1, JAKMIP2, JARID2, JCAD, JMJD1C, KANK1, KATNBL1, KBTBD2, KBTBD6, KCNMA1, KCTD12, KCTD20, KCTD7, KDM2A, KDM6B, KIAA0232, KIF21A, KIF5C, KLF12, KLF15, KLHDC2,
KLHL24, KLHL42, KMT2A, KMT2C, KMT2E, KPNA4, KPNB1, LAD1, LAMC1, LARP4, LAT2, LATS2, LCLAT1, LCOR, LDLR, LHFPL6, LIFR, LIMS2, LIN54, LIPG, LIPH, LMAN1, LMBR1, LMO3, LNPEP,
LONRF2, LOX, LPCAT3, LPGAT1, LPP, LPXN, LRP12, LRPPRC, LRRC58, LRRC59, LRRC8B, LUZP1, MACF1, MACIR, MAD2L1, MAGEB1, MAGI1, MAGT1, MAMDC2, MAML1, MAP1B, MAP2K1, MAP2K6, MAP3K1, MAP3K20,
MAP4K5, MAPK1IP1L, MARCHF3, MASTL, MBD1, MBNL2, MBP, MCL1, MCM5, MDM2, MED13, MED21, MED28, MEF2A, MEGF9, MEST, MEX3C, MFSD12, MFSD6, MGA, MGAT4A, MIER3, MIGA1, MKLN1, MKNK2,
MLLT1, MLX, MOB1B, MOCS3, MON2, MPC2, MPZL1, MPZL2, MRPL18, MRPL32, MRPS34, MSANTD3, MSANTD4, MT2A, MTAP, MTMR2, MTRFR, MYC, MYH10, MYH9, MYO5A, MYORG, NAA20, NAA50, NABP1,
NALCN, NAPEPLD, NBEA, NCBP1, NCKAP1, NDC1, NDFIP1, NDFIP2, NDUFAB1, NEBL, NECAP1, NEDD9, NEFL, NEK7, NEMF, NF2, NFIB, NFKBIZ, NID1, NIP7, NKX3-1, NLE1, NME1, NME1-NME2, NME2,
NNT, NONO, NPHP3, NR3C1, NRIP1, NRP1, NRXN1, NSUN3, NUAK2, NUDT11, NUFIP2, NUP205, NUP54, NUP58, NXF1, OCIAD1, ONECUT2, OPA3, OPALIN, OSBPL8, OTUD1, OTUD3, OTULIN, OXR1, PAH,
PAK2, PALLD, PALS1, PARD6B, PATZ1, PAXBP1, PBDC1, PBRM1, PBXIP1, PCBP2, PCGF3, PCMTD1, PCMTD2, PCNX1, PCYOX1, PDE4D, PDE7B, PDGFC, PDIA6, PDK3, PDLIM5, PDS5A, PECAM1, PEG3, PER2,
PFKP, PGAM5, PHACTR2, PHF3, PHLPP2, PI15, PIGT, PIP4K2C, PKN2, PKP4, PLA2G15, PLAG1, PLEKHA5, PLEKHG1, PLEKHO2, PLPP1, PLPP3, PLXNA2, PNMA1, PNPO, POLD3, POLR1E, POLR2K, POLR2M, POLR3F,
PON2, PPA2, PPFIA1, PPID, PPIL3, PPP1R12A, PPP1R2, PPP2R1B, PPP2R5A, PPP3CB, PPP4C, PPP4R3B, PPTC7, PREPL, PRKAA2, PRKACA, PRKACB, PRKCE, PRKCH, PRKD3, PRLR, PRMT5, PRR16, PRSS8, PSMA6,
PSMD10, PSMD2, PSMD3, PSRC1, PTBP3, PTEN, PTP4A1, PTPN11, PTPRD, PTPRJ, PUM2, PXDC1, PXMP4, QKI, RAB11FIP1, RAB30, RAB3IP, RAB5B, RAC1, RAD54L2, RALA, RAP1GDS1, RARS1, RASA1, RASGRP3,
RBM18, RBM38, RBMS1, RCE1, RDH10, RDX, REG1B, REV3L, RGS4, RGS5, RHBDD1, RHOA, RHOB, RICTOR, RIMOC1, RIPK2, RLIM, RNF103, RNF114, RNF125, RNF152, RNF19A, RNF38, RNMT, RPL13A,
RPL15, RPL5, RPS6KA3, RPS6KB1, RREB1, RRM1, RTCA, RTN3, RYBP, SALL1, SAMHD1, SAP18, SAR1A, SATB2, SCAF11, SCG5, SCML1, SCML2, SCN9A, SCP2, SCRN1, SEC23A, SEMA3C, SENP1, SERINC3,
SERPINB9, SETD4, SETD7, SFPQ, SGMS2, SGTB, SH3GL3, SHTN1, SIM2, SIN3A, SKP2, SLC16A14, SLC25A3, SLC25A37, SLC27A4, SLC2A1, SLC2A10, SLC30A9, SLC35G1, SLC35G2, SLC38A1, SLC38A2, SLC39A10, SLC39A14, SLC39A9,
SLC40A1, SLC4A4, SLC4A7, SLC6A15, SLC71A2, SLC7A11, SLC7A2, SLC7A6, SLF2, SLIT2, SMARCA2, SMC4, SMIM13, SMS, SNRPB, SNRPB2, SNRPD2, SNX13, SNX25, SNX27, SON, SORBS2, SOWAHC, SP1, SPAG7,
SPAST, SPDL1, SPIN1, SPTBN1, SPTSSB, SREK1IP1, SRRT, SRSF11, ST8SIA3, STAT5A, STC1, STC2, STEAP2, STIMATE, STMN1, STRN3, STX3, STYX, SUDS3, SUGT1, SULF1, SUPT7L, SUV39H2, SVIP, SYNJ1,
SYPL1, SYT4, SYVN1, TARDBP, TBC1D24, TBL1XR1, TENT5A, TENT5C, TES, TET1, TFAM, TGFA, TGFBI, TGFBR1, TGFBR2, TGFBR3, TGFBRAP1, THAP5, THBD, TIMM10B, TJP1, TLCD5, TLK1, TLL1, TLR4,
TM2D1, TM2D3, TM4SF1, TM7SF3, TM9SF4, TMBIM1, TMCO1, TMED10, TMED5, TMED7, TMEM127, TMEM165, TMEM177, TMEM208, TMEM245, TMEM263, TMEM59, TMF1, TMX3, TNFRSF11B, TNFSF15, TNKS2, TNRC18, TNRC6B, TOR1AIP2,
TOX3, TP53INP2, TPD52, TPP2, TRAM1, TRIM22, TRIM46, TRNT1, TRPS1, TSLIG3A, TSPAN9, TSPYL4, TTC3, TTC33, TTLL4, TUBB6, TUG1, TXNDC5, TXNRD1, UBA6, UBE2D2, UBE2L6, UBE2W, UBQLN2, UBR4,
UBTD2, UCK2, UFM1, UHMK1, UQCR11, UQCRH, USP38, USP7, USP8, VBP1, VCPIP1, VEZF1, VGLL3, VPS26A, VPS29, VPS37B, WDPCP, WDR26, WDR5, WDR7, WIPF1, WIPI2, WWTR1, XIAP, XPO4,
YAP1, YWHAG, ZBED4, ZBTB26, ZBTB40, ZBTB44, ZBTB7A, ZC3H4, ZDBF2, ZDHHC7, ZFAND3, ZFHX3, ZFP1, ZFY, ZKSCAN1, ZKSCAN2, ZMAT3, ZMYND11, ZNF124, ZNF136, ZNF148, ZNF177, ZNF180, ZNF189, ZNF217,
ZNF227, ZNF253, ZNF254, ZNF260, ZNF264, ZNF266, ZNF275, ZNF28, ZNF410, ZNF417, ZNF430, ZNF503, ZNF527, ZNF559-ZNF177, ZNF561, ZNF562, ZNF567, ZNF669, ZNF700, ZNF740, ZNF800, ZNF823, ZNF84, ZNF844, ZNRF3,
ZWINT, ZXDB
